Organism: Homo sapiens
Source: Probes & Drugs

Targets (9):
- BRAF (B-Raf proto-oncogene, serine/threonine kinase): biochemical pActivity 7.26; cellular pActivity 6.92
- CYP3A4 (cytochrome P450 family 3 subfamily A member 4): biochemical pActivity 5.0
- FLT1 (fms related receptor tyrosine kinase 1): biochemical pActivity 7.16
- FLT4 (fms related receptor tyrosine kinase 4): biochemical pActivity 7.16
- FYN (FYN proto-oncogene, Src family tyrosine kinase): biochemical pActivity 6.66
- KDR (kinase insert domain receptor): biochemical pActivity 7.16
- KIT (KIT proto-oncogene, receptor tyrosine kinase): biochemical pActivity 7.7
- LCK (LCK proto-oncogene, Src family tyrosine kinase): biochemical pActivity 5.7
- PDGFRB (platelet derived growth factor receptor beta): biochemical pActivity 9.0

Compound: PD080975
